GO term: rRNA (uridine-C5-)-methyltransferase activity
Species: Homo sapiens
Database: Gene Ontology annotations
Description: Catalysis of the reaction: S-adenosyl-L-methionine + rRNA = S-adenosyl-L-homocysteine + rRNA containing C5-methyluridine.
Identifier: GO:0070041
Parent terms: is a C-methyltransferase activity; is a rRNA (uridine) methyltransferase activity
Aspect: molecular function
Evidence codes: IDA direct assay; IEA electronic annotation

Genes annotated directly (1):
- TRMT2B (tRNA methyltransferase 2B): enables, IDA PMID:31948311; IDA PMID:34556860; IEA
